Curated Gene Ontology annotations of one organism
Evidence codes: EXP inferred from experiment

extracellular region (cellular component, GO:0005576)
- P01526 (Neurotoxin B-II): located in, EXP PMID:7263698

Organism: Cerebratulus lacteus
